microRNA set: Hsp70 protein binding
Species: Homo sapiens
Database: miEAA, miRPathDB GO Molecular function mature

microRNAs (7):
hsa-miR-103a-3p, hsa-miR-193b-3p, hsa-miR-200b-3p, hsa-miR-205-5p, hsa-miR-30a-5p, hsa-miR-429, hsa-miR-6069
